# antibody staining variant WBPhenotype:0000424

Organism: Caenorhabditis elegans
Source: WormEnrichr library Phenotypes WormBase 2018
Set type: genes associated with a phenotype

Genes (27):
- gck-1 (Germinal center kinase 1;non-specific serine/threonine protein kinase)
- lin-39 (Homeobox protein lin-39)
- sin-3 (Paired amphipathic helix protein sin-3)
- dpy-11 (Thioredoxin-related transmembrane protein 1)
- wrm-1 (Armadillo repeat-containing protein wrm-1)
- mod-5 (Transporter)
- mex-6 (Zinc finger protein mex-6)
- atn-1 (Alpha-actinin, sarcomeric)
- spn-4 (RRM domain-containing protein)
- let-60 (Ras protein let-60)
- basl-1 (Aromatic-L-amino-acid decarboxylase)
- mom-5 (Protein mom-5)
- pop-1 (Protein pop-1)
- let-2 (Collagen alpha-2(IV) chain)
- egl-27 (Egg-laying defective protein 27;GATA-type domain-containing protein)
- bas-1 (Aromatic-L-amino-acid decarboxylase)
- tra-2 (Sex-determining transformer protein 2)
- hmr-1 (Cadherin-related hmr-1)
- mpk-1 (Mitogen-activated protein kinase mpk-1)
- met-2 (Histone-lysine N-methyltransferase met-2)
- unc-128
- cat-1 (Major facilitator superfamily (MFS) profile domain-containing protein)
- dpy-5 (Cuticle collagen dpy-5)
- apr-1 (Adenomatous polyposis coli protein;Adenomatous polyposis coli protein-related protein 1)
- pxl-1 (Paxillin homolog 1)
- lit-1 (Serine/threonine kinase NLK)
- cat-4 (GTP cyclohydrolase 1)
